Organism: Mus musculus
Source: miEAA, miRTarBase mature

microRNAs (8):
- mmu-miR-128-3p
- mmu-miR-148a-3p
- mmu-miR-148b-3p
- mmu-miR-152-3p
- mmu-miR-201-5p
- mmu-miR-3082-3p
- mmu-miR-668-3p
- mmu-miR-677-5p

microRNA set: Ms4a15
